GO term: regulation of ATP biosynthetic process
Species: Macaca mulatta
Database: Gene Ontology annotations
Description: Any process that modulates the frequency, rate or extent of ATP biosynthetic process.
Identifier: GO:2001169
Synonyms: regulation of ATP anabolism; regulation of ATP biosynthesis; regulation of ATP formation; regulation of ATP synthesis
Parent terms: is a regulation of purine nucleotide biosynthetic process; is a regulation of ATP metabolic process
Regulates: regulates ATP biosynthetic process
Child terms with annotated genes: regulation of mitochondrial ATP synthesis coupled proton transport (4); negative regulation of ATP biosynthetic process (3); positive regulation of ATP biosynthetic process (3)
Aspect: biological process
Evidence codes: IEA electronic annotation

Genes annotated directly (2):
- SPHK2 (sphingosine kinase 2): involved in, IEA
- PID1 (phosphotyrosine interaction domain containing 1): involved in, IEA

Further genes annotated to more specific terms (7):
- ATPSCKMT (ATP synthase c subunit lysine N-methyltransferase)
- PARP1 (poly(ADP-ribose) polymerase 1)
- VCP (valosin containing protein)
- DNAJC30 (DnaJ heat shock protein family (Hsp40) member C30)
- TREM2 (triggering receptor expressed on myeloid cells 2)
- ATP5IF1 (ATP synthase inhibitory factor subunit 1)
- ANTKMT (adenine nucleotide translocase lysine methyltransferase)
